# Matrisome

Organism: Homo sapiens
Source: Matrisome Project master list (Naba et al. 2012, PMID:22159717)

Genes encoding extracellular matrix and matrix-associated proteins.

Core matrisome (274):
COL13A1, LRG1, COL6A6, COL4A4, GLDN, POMZP3, COL1A1, IBSP, PAPLN, SRPX2, BGN, FGL1, IGFBP7, COL15A1, OMD, COL7A1, SLIT1, COL6A5, EMID1, ADIPOQ, EDIL3, COL4A3, VWA3B, MATN1, OIT3,
COL6A3, VWA5B2, COL4A2, FBLN7, COL25A1, LAMB2, RSPO3, FGL2, VWF, COL5A2, LUM, POSTN, COL16A1, TSPEAR, NELL1, ZP3, OGN, LAMA3, PCOLCE2, LAMB3, MFAP5, EMILIN3, NTN4, FGA, CCN2,
COL6A2, AMELX, NPNT, RELN, PRG3, TNXB, ESM1, FBLN1, FNDC1, LTBP3, FNDC7, SPON1, DPT, FGG, PCOLCE, COL9A2, PRG4, LAMC3, PRELP, CCN6, COCH, DCN, IGFBPL1, TECTB, MFAP1,
ELN, VWA5A, MFAP4, MFAP2, SPARCL1, DSPP, KCP, LAMA5, LGI2, COL6A1, ZP1, HAPLN1, COL8A2, CRISPLD2, EPYC, BSPH1, MFAP3, TNC, EFEMP1, EGFLAM, LGI3, NID2, IGFALS, CHAD, CDCP2,
FBN2, SMOC1, CCN4, THBS3, PXDNL, ACAN, IGFBP3, MATN4, IGFBP5, ELSPBP1, COL17A1, COL10A1, CHADL, COL2A1, COL26A1, EFEMP2, ANOS1, OTOL1, NELL2, MMRN2, FBLN2, MFGE8, CRELD2, COL22A1, ZP2,
CCN1, IGFBP6, THSD4, SMOC2, NTNG2, LGI4, NTN1, TINAG, IMPG2, HMCN1, COL4A1, VWA7, COLQ, LAMB4, MATN2, SVEP1, COL27A1, AMBN, IGFBP4, VCAN, SPOCK1, COL19A1, SNED1, CRISPLD1, GAS6,
TNFAIP6, VWCE, NID1, ECM1, CRIM1, LAMC1, LTBP4, FBLN5, HMCN2, TECTA, COL5A3, EMILIN2, COL9A1, EMILIN1, LGI1, FNDC8, AEBP1, ZP4, COL4A6, INTS6L, FN1, TGFBI, TINAGL1, VWA2, VWA5B1,
IGFBP2, OTOG, SPON2, TSKU, COL23A1, PRG2, ZPLD1, CILP2, CILP, THBS4, MATN3, LAMB1, HAPLN3, DMBT1, LAMA4, MGP, ECM2, NCAN, PODN, COL11A2, COL4A5, THBS2, LAMA1, COL3A1, FGB,
SSPOP, SLIT3, VWA1, BGLAP, PXDN, CTHRC1, SLIT2, TNN, COL8A1, AMELY, SBSPON, COL9A3, HAPLN2, SPOCK3, MMRN1, INTS14, TNR, COL14A1, DMP1, IGFBP1, COL12A1, COL21A1, NTN3, COL28A1, COL20A1,
LTBP2, ABI3BP, SPOCK2, COL5A1, MXRA5, CCN3, RSPO2, VIT, COL24A1, SPP1, NTNG1, CRELD1, KERA, THBS1, SPARC, NTN5, EYS, FBN1, SRPX, VWDE, RSPO4, NYX, LAMC2, IMPG1, COL1A2,
IGSF10, BMPER, COMP, HAPLN4, HSPG2, LTBP1, AGRN, FBN3, ASPN, BCAN, COL18A1, COL11A1, RSPO1, LAMA2, FMOD, MEPE, PODNL1, CCN5, NDNF, SRGN, OPTC, VWA3A, VTN, FRAS1

Matrisome-associated (753):
IFNA16, S100A7A, OPRPN, SFRP1, NRG1, LEFTY1, MUC16, IL13, HRNR, SERPINB1, NTF4, CCL26, CCL13, IL17A, ADAM18, SEMA5B, CLEC9A, ADAMTS13, TNFSF8, PLXNA4, CLEC3A, SERPINA7, LOX, FGFBP2, CST5,
ST14, HGFAC, ISM1, SFTPA1, EGLN1, CLEC19A, CXCL5, CST3, IL6, PAPPA2, LGALS1, GDF3, TGM7, WNT1, ELANE, CST8, ADAM9, SEMA4A, CHRD, PF4V1, ANXA13, HBEGF, FREM1, GDF9, WNT9A,
SERPINB11, CCL21, TNFSF13B, WNT5A, F13A1, SERPINA1, C1QTNF1, BMP2, THPO, VWC2L, HTRA1, CCL5, NRTN, CHRDL2, ADAMTS16, F7, SERPINB13, ANGPTL2, TNFSF4, INSL3, FGF10, BMP1, WNT5B, CTSL, MUC20,
IL5, VEGFB, WFIKKN2, TNFSF15, WNT4, LPA, LEP, MUC4, FLG, SERPINI1, SERPINB5, SERPINB12, HCFC1, ADAMDEC1, CXCL8, TLL1, ADAM33, CLEC3B, ADAM12, CCL3, HPSE, MUC5B, CTSV, ITLN2, C1QTNF8,
ADAM17, LGALS9C, ANXA11, WNT2B, GDF6, CRNN, MST1, CHRDL1, COLEC11, CCL25, WNT6, TIMP3, C1QC, IFNA2, IL7, PLG, MUC1, IL26, TNFSF14, SEMA4G, S100G, SPAM1, SCUBE3, SERPINB4, EPO,
F10, CBLN4, CXCL11, CCL7, REG1B, CLEC1A, CLEC17A, CLEC2L, XCL1, CSPG4, ITIH4, MMP1, SULF1, SEMA4D, ITIH6, CRLF1, P3H3, FAM20A, CSF1, ADAMTS7, INS-IGF2, MUC6, CCL20, SEMA3D, ADAM22,
HYAL1, FGF13, HTRA4, S100A14, CXCL9, FSTL3, CTF1, PLXNA3, INHBE, IFNA7, REG3G, C1QTNF3, ISM2, KNG1, MEGF10, IL17D, P4HA3, KAZALD1, FAM20B, SERPINB8, C1QTNF9, PGF, ADAMTS10, IL10, CXCL12,
CTSE, INSL6, FGF3, IL17C, MEGF9, ANXA8, FGFBP1, XCL2, PRSS3, LTA, IL11, MMP3, FGF23, IL4, ITIH1, SERPINA6, S100A7P3, LOXL1, CCL4, SERPINB6, S100A9, C1QTNF4, CST4, CSTA, SERPINE3,
COLEC12, FREM2, F13B, HHIP, MMP23B, S100A5, EPGN, IL25, C1QB, IFNA8, WNT3, C17orf58, CXCL3, PLOD3, S100A2, ADAMTS8, GDNF, LOXL2, CLEC5A, IGF2, PSPN, SEMA3B, IL36G, S100A16, EMCN,
PF4, TGM3, OSM, CSTB, GRIFIN, C1QL2, BMP5, NRG3, MUC19, MUC22, WNT2, HYAL2, PLOD2, TNF, PLXNC1, CXCL6, BMP3, MMP19, CLEC4E, F9, IL1RN, GDF7, PDGFA, NTF3, WNT10A,
S100A8, SDC3, IL16, TIMP2, MUC21, CTSZ, REG4, MASP1, SERPINA3, TGFA, FGF1, CELA2B, CSF3, ADAM28, CCL24, EGLN2, CTSB, C1QTNF5, HTRA3, CST1, CTSA, SERPINA9, MMP21, GPC1, TLL2,
CELA3A, ITIH2, WNT16, PRSS12, MEP1B, SERPINA11, FLG2, MEGF6, WNT10B, HMSD, INSL5, GDF10, GH2, P3H1, CCL4L2, CCL11, SFTPC, PDGFC, S100A7, LIF, CLEC1B, VWC2, CLCF1, CLEC10A, TGM5,
PARM1, IL3, ADAM23, FCN3, CST6, BMP8B, IFNA13, PLAT, GDF15, SFTA2, P4HA2, OGFOD1, GDF2, CTSS, SEMA3G, MMP16, FST, CTSD, BTC, FCN1, LGALS12, IFNB1, IL38, MMP12, SEMA4F,
ADAMTS9, SERPINB7, MMP14, TGFB3, NGLY1, C1QTNF9B, SEMA6D, TIMP1, MUC12, HABP2, ANXA6, FASLG, NRG4, ADAMTS17, IFNA10, LGALS9, CLEC4M, CELA2A, BMP15, WIF1, ADAMTSL4, C1QL3, IL34, SFTA3, LGALS7,
ANGPT4, KITLG, MUC15, FGF12, IL20, SEMA3F, ADAMTS6, MUC7, CSF2, SERPINE2, PLAU, TNFSF10, OVGP1, SERPINH1, EDA, CTSH, LGALS3, CTSW, FGFBP3, SEMA3A, NRG2, TGM6, IFNA17, CCBE1, GPC4,
PLXDC1, LTB, MUC3A, ITIH5, FGF11, PRSS1, ADAMTSL1, IL9, HYAL3, CXCL13, LGALS9B, CNTF, CTSG, BMP8A, CCL4L1, LGALS13, LEFTY2, EGF, IL23A, PLOD1, GDF11, ANGPTL6, IFNA6, CCL28, CRLF3,
IFNK, IL12A, COLEC10, CTSK, PI3, HRG, LGALS16, CLEC11A, CLC, FGF7, IL17F, MMP17, FGF16, MMP20, CBLN2, MMP11, IL22, MDK, SERPINF2, TMPRSS15, PDGFD, GREM1, RPTN, PCSK6, PLXNB1,
TGM4, CCL19, BMP6, SERPINB9, TCHHL1, SEMA6C, MMP9, FGF18, TNFSF12, CCL14, ADAMTS18, LGALS2, CCL27, S100A13, INS, FGF22, PTN, SERPINB10, MMP28, MMP7, CLEC12B, IL37, SFTPD, VEGFC, BMP7,
PAPPA, SERPINI2, MMP24, IL36A, ADAMTS5, FGF6, KY, IGF1, LGALS14, P4HTM, MST1L, SERPINA2, AMBP, ADAMTS1, A2M, ITIH3, FGF20, SLPI, CCL15, CRIPTO, FAM20C, ADAMTSL2, SEMA3E, LOXL3, CSHL1,
SHH, CLEC4F, GPC3, IL12B, C1QA, PPBP, C1QTNF6, SFRP2, S100B, ADAMTSL3, ADAMTS2, ADAMTS15, IFNG, ANGPTL4, IL36B, CXCL1, MMP8, MEGF11, FLT3LG, MMP15, CXCL10, CELA1, HYAL4, EGLN3, WNT11,
FGF21, CRHBP, ADAM30, IL17B, CCL23, CST7, CLEC18C, ZFP91, CX3CL1, LMAN1, C1QTNF7, MMP2, CFC1, CSH1, TGFB1, S100Z, MUC13, MUC8, SERPINC1, MEGF8, SERPING1, SFRP5, EGFL6, PLXNB3, ADAMTS3,
SDC2, LGALS4, CFC1B, SEMA3C, SERPINA5, TNFSF13, CST9L, INHBC, CD209, PAMR1, ADAMTS12, MMP26, CLEC2D, SERPINE1, SCUBE2, MMP10, LOXL4, VEGFD, SERPINB3, CCL3L3, CLEC12A, ITLN1, S100A10, BRINP3, MUCL1,
CD109, INHA, REG1A, ANXA4, ANXA9, F12, LGALS8, CCL18, IL2, CLEC6A, IL36RN, INHBA, CLEC4G, TPO, EGFL7, AREG, REG3A, ADAMTS14, CCL8, EGFL8, CCL1, FGF17, LGALSL, MEP1A, ADAM21,
BRINP2, CTSF, SEMA6B, MMP25, SERPIND1, ADAM11, MUC2, CLEC18B, PDGFB, TNFSF18, SULF2, CLEC14A, S100A12, PRL, ELFN2, IFNE, CXCL14, AMH, WNT7B, IL15, WNT8B, NODAL, ANGPT2, GPC6, TIMP4,
CLEC4D, ADAM8, ADAMTS4, CST11, BDNF, MMP13, HGF, P3H2, ANXA2, CLEC7A, CLEC4C, IFNA5, CST2, PLXDC2, SEMA4C, CST9, TGM2, PRSS2, CPAMD8, ANXA3, FSTL1, FCN2, IL1A, SERPINA12, ANXA1,
ASTL, ADAMTS20, INHBB, SEMA4B, MSTN, MASP2, ADAMTSL5, SERPINA10, SERPINB2, C1QL1, FGF9, IL18, SFRP4, ADAM19, AGT, ADAM15, FRZB, ADAM7, PLXND1, PLXNB2, ADAMTS19, ANGPTL3, ANGPT1, ANGPTL1, ANXA8L1,
C1QL4, CLEC4A, FGF5, GPC5, IL1B, WNT7A, FGF14, S100A6, ADAM20, WNT8A, TCHH, IFNA1, ANXA10, WNT9B, CXCL2, GH1, ARTN, IL19, PZP, CSPG5, CSH2, PCSK5, IFNA4, SERPINA4, CTSC,
S100A1, SEMA7A, S100A4, TGFB2, P4HA1, WNT3A, GDF5, TNFSF9, FREM3, IFNA14, CCL17, IFNW1, S100A3, ANXA7, TGM1, CELA3B, LMAN1L, MMP27, VEGFA, SERPINF1, CCL2, EBI3, IHH, IL24, CLEC18A,
HPX, NGF, OGFOD2, BMP4, ADAM10, SDC1, WFIKKN1, ADAM2, CPN2, FGF4, MBL2, C1QTNF2, FGF19, MUC5AC, CCL22, PLXNA2, CSTL1, S100A11, BMP10, MUC17, A2ML1, CCL16, CLEC2A, ADAM29, PIK3IP1,
SEMA6A, ADAM32, CTSO, SEMA5A, HCFC2, ANGPTL5, FGF2, TNFSF11, FGF8, PLXNA1, ELFN1, HPSE2, CBLN1, CLEC2B, S100P, GDF1, GPC2, SFTPB, SCUBE1, DHH, F2, IFNA21, EREG, CBLN3, ANXA5,
SFTPA2, ANGPTL7, SDC4

Child terms with annotated genes: Core matrisome (274); Matrisome-associated (753)
